Transcription factor: FERD3L (Fer3 like bHLH transcription factor)
Species: Homo sapiens
Database: ChEA3 tissue library, retina
Content: genes co-expressed with the factor in samples of this tissue

Co-expressed genes (300):
POU4F3, P2RX3, FAM131B, GAP43, OLFM1, TFAP2D, ISLR2, POU2F2, CPNE9, EBF3, NSG1, CHRNB3, MAPT, PRPH, CRMP1, RBPMS2, ELAVL3, FXYD7, FKBP1B, RUSC1, DPYSL5, GDAP1L1, PRRT2, STMN2, EOMES,
RFPL4B, IRX2, CACNG4, TUBA1A, NKAIN1, C14orf132, VSTM2L, SBK1, HCN3, CCER2, KCNQ2, TP53I11, RIT2, ISL1, INA, SNCA, ADAM11, ACTL6B, NAGK, FXYD6, RTN1, CRABP1, POU4F1, STMN4, FSTL4,
RAB15, ARHGAP33, FNDC5, GABBR1, LPAR2, RBPMS, CCDC184, POU6F2, SEPTIN3, CNIH2, BARHL2, NCAN, REEP1, CTD-2335O3.2, LRRC55, CACNB1, DPYSL3, GDI1, IRX4, IGLON5, MLLT11, PSD2, SIT1, MAGED4B, ZCCHC12,
RIMS3, EPHB1, CCL1, PIRT, FGFBP3, CELF5, EBF1, PLEKHA6, ATAT1, JPH4, RP11-483E23.3, TMEM178A, SEZ6L, MEIS3, TUBB2B, RP11-182J1.14, ALPK3, HS3ST5, SHISA6, TUBB, SMIM18, GAB2, TMEM132D, SCRT2, CACNB3,
SYT13, MAGED4, TAC1, NLGN3, TMEM35A, RP11-385J1.3, H3P6, SHISA7, RALGDS, EFNA3, RP11-114M1.3, NOVA2, NMNAT2, MATCAP1, FBN3, BRINP2, TMEM121B, GNG2, CLEC18B, NALF2, ACAT2, SLIT1, LRFN5, FAR2, SYT7,
ATL1, KLF7, RAB6B, L1CAM, CBLN2, GARIN5B, PTPN5, NDUFA5P8, MARCKSL1, CNR1, BASP1, FYN, TRO, CD200, BMERB1, INSRR, MSTN, MAP6, AGPAT4, MACROH2A2, SCUBE3, GPR173, XPR1, TUBB2A, RP11-12L8.2,
TAGLN3, SLC7A10, TOX2, DRP2, RP11-96L14.8, HCRT, VANGL2, GNG3, CTNND2, TLE4, SIX3, KLHL1, PNMA3, CYRIA, FEM1AP3, DPF1, TMSB15A, ELAVL2, PBX2, CTB-167G5.7, HMGCR, DNAJB5, PIP4K2B, ADD2, CUX2,
SLC37A1, ZNF521, NHLH2, KIF3C, LGI2, CALM2, CARMIL3, CELF3, GDPD2, NACAD, FAM241B, AC104389.2, CATSPER4, NYAP1, PI4KAP2, MTNR1A, HMGCS1, DNMT3B, MTUS2, STMN1, SHISAL1, MLN, ZFTA, TMEM151B, MAPK10,
SOX3, ASTN1, SYNGAP1, NXF4, SLC17A6, BCL9, CSPG4P5, PLPPR3, CLEC4G, EFNB3, ZHX2, CDH20, GPR149, GRM3, NECAB2, ST8SIA2, ZNF423, PPP1R14C, AC108448.2, SERP2, RBM4B, GLI1, ZSWIM5, PJA1, PGM2L1,
TUBB3, KIF5C, PPP1R1A, MEX3A, RP11-474C8.5, SNN, TLE6, DYNC1I2, CPXM1, NEFM, TMEM169, ATXN7L2, PKIA, TRBV3-2, RALGPS1, JAKMIP2, RBFOX2, DCX, ZNF821, RNF10P1, JMJD7-PLA2G4B, TDRD10, BNIP3P34, ELAVL4, WASF1,
GPR153, TRH, MICAL1, SEMA6A, ANOS2P, LRRN3, PI4KAP1, HMGN2P15, PLCH1, DNAAF9, MVB12B, FOXN4, SOBP, MAPRE2, TEX14BP, PABPN1, LMBR1L, APBB3, ACVR1B, SEMA6C, GRIN2D, SSBP3, CPNE4, CIB2, GPR161,
CIMIP1, LYSMD4, PAK5, SMARCD3, STX7, CD24, FAR2P2, IGLV7-46, TENM4, PTCH1, GPC2, SAMD14, DACH2, SYT5, RP11-79D8.2, HMGB3, CTD-2575K13.6, CHRNA4, FAXC, S1PR3, SEPTIN5, PRMT2, HCN4, GALNT8, PTPRO
